Organism: Homo sapiens
Source: GenCC gene-disease validity submissions

Genes (2):
- ADGRG1 (adhesion G protein-coupled receptor G1): supportive (autosomal recessive, Orphanet) PMID:24531968
- PI4KA (phosphatidylinositol 4-kinase alpha): supportive (autosomal recessive, Orphanet) PMID:25855803

Disease: bilateral perisylvian polymicrogyria
Identifier: MONDO:0020340
